Organism: Mus musculus
Source: Alliance of Genome Resources curated wild-type expression
Aspect: anatomical structure

Genes expressed here (33):
- Ascl2 (achaete-scute family bHLH transcription factor 2): (TS25, immunohistochemistry) PMID:27993983
- Atp1b4 (ATPase Na+/K+ transporting, beta 4 polypeptide): (TS26, immunohistochemistry) PMID:14656723
- Birc5 (baculoviral IAP repeat-containing 5): (TS23, RNA in situ) PMID:9990045; (TS22, immunohistochemistry) PMID:9990045
- Des (desmin): (TS20, immunohistochemistry) PMID:7532173; (TS24, immunohistochemistry) PMID:7771689; 1 more
- Dmpk (dystrophia myotonica-protein kinase): (TS22, RNA in situ) PMID:15598648
- Dst (dystonin): (TS22, RNA in situ) PMID:11514586
- Flnc (filamin C, gamma): (TS23, RNA in situ) PMID:15910244
- Fzd2 (frizzled class receptor 2): (TS28, RNA in situ) PMID:10903145
- Gja5 (gap junction protein, alpha 5): (TS24, RNA in situ) PMID:7771689; (TS24, immunohistochemistry) PMID:7771689
- Itga4 (integrin alpha 4): (TS23, immunohistochemistry) PMID:7526952
- Mef2b (myocyte enhancer factor 2B): (TS22, RNA in situ) PMID:8668199; (TS20, RNA in situ) PMID:8668199
- Met (met proto-oncogene, receptor tyrosine kinase): (TS23, RNA in situ) PMID:8898205
- Mki67 (antigen identified by monoclonal antibody Ki 67): (TS25, immunohistochemistry) PMID:27993983
- Myh10 (myosin, heavy polypeptide 10, non-muscle): (TS28, western) PMID:14594953
- Myh14 (myosin, heavy polypeptide 14): (TS28, western) PMID:14594953
- Myh2 (myosin, heavy polypeptide 2, skeletal muscle, adult): (TS25, RT-PCR) PMID:29555813; (TS25, RT-PCR) PMID:26237517
- Myh9 (myosin, heavy polypeptide 9, non-muscle): (TS28, western) PMID:14594953
- Myod1 (myogenic differentiation 1): (TS28, northern) PMID:9284044; (TS25, immunohistochemistry) PMID:27993983; 3 more
- Myog (myogenin): (TS22, immunohistochemistry) PMID:10696067; (TS20, immunohistochemistry) PMID:10696067; 4 more
- Myom3 (myomesin family, member 3): (TS26, western) PMID:18177667
- Nfix (nuclear factor I/X): (TS25, RT-PCR) PMID:26237517; (TS25, RT-PCR) PMID:29555813
- Notch1 (notch 1): (TS21, RNA in situ) PMID:15882997
- Notch2 (notch 2): (TS21, RNA in situ) PMID:15882997
- Notch3 (notch 3): (TS21, RNA in situ) PMID:15882997
- Pax7 (paired box 7): (TS25, immunohistochemistry) PMID:27993983; (TS25, RT-PCR) PMID:29555813
- Pitx2 (paired-like homeodomain transcription factor 2): (TS28, knock-in reporter) PMID:17166778
- Prkaca (protein kinase, cAMP dependent, catalytic, alpha): (TS22, RNA in situ) PMID:8794865
- Pvalb (parvalbumin): (TS27, immunohistochemistry) PMID:21787840
- Rock2 (Rho-associated coiled-coil containing protein kinase 2): (TS26, immunohistochemistry) PMID:17606625
- Ryr1 (ryanodine receptor 1, skeletal muscle): (TS23, RNA in situ) PMID:10788707; (TS27, RNA in situ) PMID:10788707
- Sema4b (sema domain, immunoglobulin domain (Ig), transmembrane domain (TM) and short cytoplasmic domain, (semaphorin) 4B): (TS23, RNA in situ) PMID:8812066
- Serpinh1 (serine (or cysteine) peptidase inhibitor, clade H, member 1): (TS25, immunohistochemistry) PMID:9880238
- Vcam1 (vascular cell adhesion molecule 1): (TS23, immunohistochemistry) PMID:7526952

Structure: back musculature
Identifier: EMAPA:35161
Parent terms: part of back of trunk; part of trunk musculature
